GO term: meiotic spindle pole
Species: Nakaseomyces glabratus CBS 138
Database: Gene Ontology annotations
Description: Either of the ends of a meiotic spindle, a spindle that forms as part of meiosis, where spindle microtubules are organized; usually contains a microtubule organizing center and accessory molecules, spindle microtubules and astral microtubules.
Identifier: GO:0090619
Parent terms: is a spindle pole; part of meiotic spindle
Aspect: cellular component
Evidence codes: IEA electronic annotation

Genes annotated directly: located in, IEA (4):
- CAGL0C02453g
- CAGL0G06358g
- CAGL0J11638g
- KAR3 (Kar3p)
